GeneRIF Biological Term Annotations
Organism: Homo sapiens
Source: Harmonizome
Statements describing functions of genes distilled from biomedical publications

nematode: BCL2, NPHP4, RIC3, SPNS1, TNFSF13B, TRPA1
cholecalciferol: PTH, RUNX2
irregularities: GCG, PEPD
p04124: GSTM1, GSTT1
nitrous: ICAM1, MTRR, SELE
cov: HLA-A, STING1
hemiparesis: ATP1A2, COL4A1
  Loss of strength in the arm, leg, and sometimes face on one side of the body. Hemiplegia refers to a complete loss of strength, whereas hemiparesis refers to an incomplete loss of strength. (Human Phenotype Ontology, HP_0001269)
pp5644: MIS18A, TEKT4P2
set7: AKT1, ALL1, DNMT1, ESR1, IFITM3, SETD7
s139: CCDC6, H2AX
uncoupler: PRKN, UCP2
e75: CD4, IL2RA
hypermobility: COMP, FBN1, PEPD, SLC2A10, TNXB
morula: NANOG, POU5F1
  A globular solid mass of blastomeres formed by cleavage of a zygote that typically precedes the blastula. (BRENDA Tissue and Enzyme Source Ontology, BTO_0001508)
pgj2: COMT, PSMD1, SQSTM1
intraalveolar: F3, GTF2H2, NAPSA, TFPI
prp31: CDC5L, CTNNBL1, PRPF31, PRP4K, PRPF6
mirorna: GABRA6, RGS4
pf3758309: CREB1, NFKB1, PAK4
s2s3: KCNH2, TRPM8
par6: DDR1, PARD3, PARD6A, PLCB3
delta9: CLN3, ELOVL6, IL23R, SCD
pq267x: SHH, TGIF1
stereoisomer: POLK, PTGDR2, SET
hypocellular: HABP2, MYCN
stm: SVEP1, THBD, UTS2
seeks: ALDH5A1, APP, MAPT, OXTR
flattened: IGF2R, PRKCH
t342: IRAK4, TDO2
sw982: CXCL8, HRH1, IL6
